# ccDR

Organism: Caenorhabditis elegans
Source: Alliance of Genome Resources curated wild-type expression

Postembryonic coelomocyte in hermaphrodite

Genes expressed here (4):
- fozi-1 (Formin-homology and zinc finger domains protein 1): (Nematoda Life Stage, immunohistochemistry) PMID:17138663
- let-381 (Forkhead box protein F): (Nematoda Life Stage, immunohistochemistry) PMID:20335356
- lin-12 (lin-12/Notch intracellular domain): (Nematoda Life Stage, in situ reporter) PMID:8647389
- pnc-1 (nicotinamidase): (Nematoda Life Stage, in situ reporter) PMID:24753121

Identifier: WBbt:0004563
Parent terms: is a coelomocyte; is a hermaphrodite-specific anatomical entity
